Organism: Homo sapiens
Source: miEAA, GO Annotations indirect mature

microRNAs (84):
hsa-miR-450a-1-3p, hsa-miR-5000-3p, hsa-miR-3174, hsa-miR-4646-5p, hsa-miR-6779-5p, hsa-miR-6766-5p, hsa-miR-4726-3p, hsa-miR-6769b-5p, hsa-miR-6792-3p, hsa-miR-4747-5p, hsa-miR-6086, hsa-miR-1260b, hsa-miR-6748-5p, hsa-miR-149-3p, hsa-miR-411-3p, hsa-miR-34b-3p, hsa-miR-4436a, hsa-miR-6769a-5p, hsa-miR-30c-1-3p, hsa-miR-6756-5p, hsa-miR-363-5p, hsa-miR-6516-5p, hsa-miR-194-5p, hsa-miR-3614-5p, hsa-miR-660-3p,
hsa-miR-3689b-3p, hsa-miR-5190, hsa-miR-3689a-3p, hsa-miR-519e-5p, hsa-miR-887-5p, hsa-miR-1185-1-3p, hsa-miR-6807-5p, hsa-miR-1305, hsa-miR-3122, hsa-miR-7977, hsa-miR-490-3p, hsa-miR-5695, hsa-miR-519d-5p, hsa-miR-4483, hsa-miR-6745, hsa-miR-6883-5p, hsa-miR-6513-5p, hsa-miR-6799-5p, hsa-miR-1224-3p, hsa-miR-629-3p, hsa-miR-3689c, hsa-miR-204-3p, hsa-miR-1273h-5p, hsa-miR-5581-3p, hsa-miR-6500-3p,
hsa-miR-30c-2-3p, hsa-miR-1293, hsa-miR-6749-3p, hsa-miR-6780a-5p, hsa-miR-4276, hsa-miR-3913-5p, hsa-miR-377-5p, hsa-miR-5011-5p, hsa-miR-1260a, hsa-miR-6785-5p, hsa-miR-30b-3p, hsa-miR-548as-3p, hsa-miR-5196-5p, hsa-miR-7847-3p, hsa-miR-1185-2-3p, hsa-miR-4700-3p, hsa-miR-7851-3p, hsa-miR-4728-5p, hsa-miR-1911-5p, hsa-miR-7106-5p, hsa-let-7f-2-3p, hsa-miR-379-3p, hsa-miR-6851-5p, hsa-miR-6788-5p, hsa-miR-4691-5p,
hsa-miR-5008-5p, hsa-miR-455-3p, hsa-miR-660-5p, hsa-miR-4716-5p, hsa-miR-3689d, hsa-miR-515-5p, hsa-miR-6721-5p, hsa-miR-6499-3p, hsa-miR-4795-5p

microRNA set: intermembrane sphingolipid transfer (GO:0120012)
